# PMC3102668-pone.0019774.s020.xls-LR7 Vs LR6-down Regulation-Human Gene

Organism: Homo sapiens
Source: Enrichr library Rummagene signatures
Set type: gene sets mined from supplementary tables of open-access papers
Resource: https://rummagene.com/

Labelled down (80):
NDUFAB1, RUFY1, HSD17B12, PDK2, RAB1A, UFM1, ACOT2, NDUFS1, TIMM17A, NDUFC2, SIK2, SNX3, PEPD, CBX3, NOP14, HSPB3, ECI1, SNRPGP15, MORF4L2, HMGCS1, HSF2, NDUFA5, RUVBL2, TAMM41, UQCRFS1P1,
TNFRSF12A, SH3KBP1, GTF2I, TIMM13, HADHB, ALAS1, CLEC7A, MTARC2, FBL, PAPSS1, FLNC, TGIF1, PSMG2, TIMM44, NMT1, FEZ2, UQCRFS1, NNT, PRMT5, HSPA4, AFF3, PPP1R3B, RNF8, MTHFD2, ADAMTS20,
NDUFA10, HSPB1, PNPO, SNRPG, HSPB2, ARL6IP5, RIGI, ETFB, UTP11, SRSF2, RSL24D1, NDUFS4, NDUFC2-KCTD14, FH, PA2G4, PDK1, SETD2, GALT, CBX5, TRAK1, TMED2, MRPS7, CD320, HSPB7, ACOT1,
SERP1, ALYREF, PPIL4, ELP4, ASNS

Study: PMC3102668
